# tongue squamous cell carcinoma

Organism: Rattus norvegicus
Source: Alliance of Genome Resources disease annotations
Evidence codes: IEA electronic annotation; IEP expression pattern

A head and neck squamous cell carcinoma that is located in the tongue.

Associated genes (43):
- Ada (adenosine deaminase): marker via orthology, IEA based on ADA (Hsa)
- Adipoq (adiponectin, C1Q and collagen domain containing): marker via orthology, IEA based on ADIPOQ (Hsa)
- Bcl2 (BCL2, apoptosis regulator): marker via orthology, IEA based on BCL2 (Hsa)
- Birc2 (baculoviral IAP repeat-containing 2): marker via orthology, IEA based on BIRC2 (Hsa)
- Brinp3 (BMP/retinoic acid inducible neural specific 3): marker via orthology, IEA based on BRINP3 (Hsa)
- Cav2 (caveolin 2): marker via orthology, IEA based on CAV2 (Hsa)
- Ccnd1 (cyclin D1): marker via orthology, IEA based on CCND1 (Hsa)
- Cdkn1a (cyclin-dependent kinase inhibitor 1A): marker via orthology, IEA based on CDKN1A (Hsa)
- Erbb3 (erb-b2 receptor tyrosine kinase 3): marker via orthology, IEA based on ERBB3 (Hsa)
- Erbb4 (erb-b2 receptor tyrosine kinase 4): marker via orthology, IEA based on ERBB4 (Hsa)
- Fancb (FA complementation group B): marker via orthology, IEA based on FANCB (Hsa)
- Fancc (FA complementation group C): marker via orthology, IEA based on FANCC (Hsa)
- Fancf (FA complementation group F): marker via orthology, IEA based on FANCF (Hsa)
- Fancg (FA complementation group G): marker via orthology, IEA based on FANCG (Hsa)
- Fanci (FA complementation group I): marker via orthology, IEA based on FANCI (Hsa)
- Fancl (FA complementation group L): marker via orthology, IEA based on FANCL (Hsa)
- Fancm (FA complementation group M): marker via orthology, IEA based on FANCM (Hsa)
- Fos (Fos proto-oncogene, AP-1 transcription factor subunit): marker via orthology, IEA based on FOS (Hsa)
- Fosb (FosB proto-oncogene, AP-1 transcription factor subunit): marker via orthology, IEA based on FOSB (Hsa)
- Fosl1 (FOS like 1, AP-1 transcription factor subunit): marker via orthology, IEA based on FOSL1 (Hsa)
- Fosl2 (FOS like 2, AP-1 transcription factor subunit): marker via orthology, IEA based on FOSL2 (Hsa)
- Fubp1 (far upstream element binding protein 1): marker via orthology, IEA based on FUBP1 (Hsa)
- Gja1 (gap junction protein, alpha 1): marker, IEP PMID:23568744
- Hgf (hepatocyte growth factor): marker via orthology, IEA based on HGF (Hsa)
- Ifng (interferon gamma): marker, IEP PMID:17338814
- Il10 (interleukin 10): marker, IEP PMID:17338814
- Il1rl1 (interleukin 1 receptor-like 1): marker via orthology, IEA based on IL1RL1 (Hsa)
- Il2 (interleukin 2): marker, IEP PMID:17338814
- Il33 (interleukin 33): marker via orthology, IEA based on IL33 (Hsa)
- Jak3 (Janus kinase 3): marker, IEP PMID:26860129
- Jun (Jun proto-oncogene, AP-1 transcription factor subunit): marker via orthology, IEA based on JUN (Hsa)
- Junb (JunB proto-oncogene, AP-1 transcription factor subunit): marker via orthology, IEA based on JUNB (Hsa)
- Jund (JunD proto-oncogene, AP-1 transcription factor subunit): marker via orthology, IEA based on JUND (Hsa)
- Map2k4 (mitogen activated protein kinase kinase 4): marker via orthology, IEA based on MAP2K4 (Hsa)
- Met (MET proto-oncogene, receptor tyrosine kinase): marker via orthology, IEA based on MET (Hsa)
- Mmp9 (matrix metallopeptidase 9): marker via orthology, IEA based on MMP9 (Hsa)
- Mtus1 (microtubule associated scaffold protein 1): marker via orthology, IEA based on MTUS1 (Hsa)
- Slc1a5 (solute carrier family 1 member 5): marker via orthology, IEA based on SLC1A5 (Hsa)
- Slc3a2 (solute carrier family 3 member 2): marker via orthology, IEA based on SLC3A2 (Hsa)
- Slc7a11 (solute carrier family 7 member 11): marker via orthology, IEA based on SLC7A11 (Hsa)
- Slc7a5 (solute carrier family 7 member 5): marker via orthology, IEA based on SLC7A5 (Hsa)
- Sox2 (SRY-box transcription factor 2): marker via orthology, IEA based on SOX2 (Hsa)
- Tp53 (tumor protein p53): marker, IEP PMID:20385474

Identifier: DOID:0050865
Synonyms: SCCT
Parent terms: is a head and neck squamous cell carcinoma; is a tongue cancer
